# 19503096-Figure1ab

Organism: Homo sapiens
Source: Harmonizome dataset GeneSigDB Published Gene Signatures
Set type: PubMedID
Association: gene-PubMedID associations by PubMedID of publication reporting gene signature
Measurement: association by data aggregation

Genes (12):
- MIR182 (microRNA 182)
- MIR192 (microRNA 192)
- MIR193B (microRNA 193b)
- MIR498 (microRNA 498)
- MIR127 (microRNA 127)
- MIR134 (microRNA 134)
- MIR517A (microRNA 517a)
- MIR377 (microRNA 377)
- MIR517B (microRNA 517b)
- MIR495 (microRNA 495)
- MIR126 (microRNA 126)
- MIR494 (microRNA 494)

Study: PMID:19503096
Link: http://genesigdb.org/genesigdb/signaturedetail.jsp?signatureId=19503096-Figure1ab
